# positive regulation of T cell cytokine production

Organism: Sus scrofa
Source: Gene Ontology annotations
Aspect: biological process
Evidence codes: IBA biological aspect of ancestor; IEA electronic annotation

Any process that activates or increases the frequency, rate, or extent of T cell cytokine production.

Genes annotated directly (1):
- SECTM1 (secreted and transmembrane 1): involved in, IBA

Genes annotated directly: involved in, IEA (4):
MALT1, TRAF2, TRAF6, XCL1

Further genes annotated to more specific terms (10):
- CD81 (CD81 molecule)
- DENND1B (DENN domain containing 1B)
- IL18 (interleukin 18)
- IL18R1 (interleukin 18 receptor 1)
- IL1B (interleukin 1 beta)
- IL1R1 (interleukin 1 receptor type 1)
- IL4 (interleukin 4)
- RSAD2 (radical S-adenosyl methionine domain containing 2)
- SLAMF1 (signaling lymphocytic activation molecule family member 1)
- TBX21 (T-box transcription factor 21)

Identifier: GO:0002726
Synonyms: positive regulation of T lymphocyte cytokine production; positive regulation of T-cell cytokine production; positive regulation of T-lymphocyte cytokine production; up regulation of T cell cytokine production; up-regulation of T cell cytokine production; upregulation of T cell cytokine production
Parent terms: is a positive regulation of T cell mediated immunity; is a positive regulation of cytokine production involved in immune response; is a regulation of T cell cytokine production
Regulates: positively regulates T cell cytokine production
Child terms with annotated genes: positive regulation of T-helper 2 cell cytokine production (5); positive regulation of T-helper 1 cell cytokine production (7)
